GO term: synaptonemal complex
Species: Drosophila melanogaster
Database: Gene Ontology annotations
Description: A proteinaceous scaffold found between homologous chromosomes during meiosis. It consists of 2 lateral elements and a central element, all running parallel to each other. Transverse filaments connect the lateral elements to the central element.
Identifier: GO:0000795
Parent terms: is a synaptonemal structure
Child terms with annotated genes: central element (1)
Aspect: cellular component
Evidence codes: IBA biological aspect of ancestor; IDA direct assay; IEA electronic annotation

Genes annotated directly (9):
- nenya (nenya): is active in, IBA | located in, IEA
- narya (narya): is active in, IBA | located in, IEA
- vtd (verthandi): located in, IDA PMID:25101996
- cona (corona): located in, IDA PMID:18802461
- c(2)M (crossover suppressor on 2 of Manheim): located in, IDA PMID:12593793
- solo (sisters on the loose): colocalizes with, IDA PMID:23874232
- corolla (corolla): located in, IDA PMID:24913682
- c(3)G (crossover suppressor on 3 of Gowen): located in, IDA PMID:11731477; IDA PMID:12593793; IDA PMID:14973288
- vilya (vilya): is active in, IBA | located in, IDA PMID:26452093; IEA
